Organism: Rattus norvegicus
Source: Gene Ontology annotations
Aspect: cellular component
Evidence codes: IBA biological aspect of ancestor; IEA electronic annotation; ISO sequence orthology

Genes annotated directly (3):
- Ccna1: part of, IBA
- Ccna2: part of, IBA; IEA; ISO
- Cdk2: part of, ISO

GO term: cyclin A2-CDK2 complex
A protein complex consisting of cyclin A2 and cyclin-dependent kinase 2 (CDK2). Cyclins are characterized by periodicity in protein abundance throughout the cell cycle. Cyclin-dependent kinases represent a family of serine/threonine protein kinases that become active upon binding to a cyclin regulatory partner.
Identifier: GO:0097124
Parent terms: is a cyclin-dependent protein kinase holoenzyme complex
